microRNA set: Tmem178
Species: Mus musculus
Database: miEAA, miRTarBase mature

microRNAs (1):
- mmu-miR-223-3p
